autoinflammation, panniculitis, and dermatosis syndrome, autosomal recessive
Homo sapiens, GenCC gene-disease validity submissions

Identifier: MONDO:0014912

Genes (1):
- OTULIN (OTU deubiquitinase with linear linkage specificity): moderate (autosomal recessive, Ambry Genetics); strong (autosomal recessive, Labcorp Genetics (formerly Invitae)) PMID:27523608 PMID:27559085; supportive (autosomal recessive, Orphanet) PMID:27523608 PMID:27559085; definitive (autosomal recessive, G2P) PMID:27523608 PMID:27559085; 2 more
